Organism: Homo sapiens
Source: Harmonizome dataset TISSUES Text-mining Tissue Protein Expression Evidence Scores
Set type: tissue
Association: protein-tissue associations from automated text-mining of biomedical literature
Measurement: association by text-mining

Genes (18):
DCK, BCL2, BCL6, YES1, BCL2L1, MTDH, ARHGEF1, LYN, CASP8, CD40, SYK, RPS6KB1, BCL2L11, MYC, ZHX2, BCR, TNFSF10, AKT1

Set: follicular lymphoma cell line
